Pathway: pyrimidine deoxyribonucleosides salvage
Species: Homo sapiens
Database: Biocyc, Enrichment Map gene sets
Identifier: PWY-7199

Genes (5):
- CDA (cytidine deaminase)
- DCK (deoxycytidine kinase)
- TK1 (thymidine kinase 1)
- TK2 (thymidine kinase 2)
- TYMS (thymidylate synthetase)
